JNK (c-Jun kinases) phosphorylation and activation mediated by activated human TAK1
Homo sapiens, Harmonizome dataset Reactome Pathways

Link: http://www.reactome.org/PathwayBrowser/#/R-HSA-450321
Set type: pathway
Association: protein-pathway associations from curated pathways
Measurement: association by literature curation

Genes (16):
NOD2 IRAK1 MAP2K7 MAPK8 IRAK2 TAB3 MAPK10 MAP3K7 TAB2 MAP2K4 MAPK9 TRAF6 RIPK2 NOD1 IKBKG TAB1
